Organism: Mus musculus
Source: MSigDB 2026.2.Mm, Mammalian Phenotype Ontology

Members (5):
Nrcam, Sh3tc2, Cntnap1, Slc25a46, Hspg2

Gene set: MP_ABNORMAL_NODE_OF_RANVIER_MORPHOLOGY
any structural anomaly of the short unmyelinated segments of an axon between myelinated segments, where voltage gated channels accumulate and regenerate an action potential as it is conducted along the axon
Exact source: MP:0010732
